Muscle-erythrocyte
Homo sapiens, Harmonizome dataset Tabula Sapiens Gene-Cell Associations

erythrocyte from muscle associated with CL_0000232 (Tabula Sapiens)

Set type: cell type
Association: gene-cell type associations by differential expression of gene across cell types
Measurement: gene expression by RNA-seq

Genes (100):
- HBA1 (hemoglobin subunit alpha 1)
- HBA2 (hemoglobin subunit alpha 2)
- MYL4 (myosin light chain 4)
- HSPB7 (heat shock protein family B (small) member 7)
- CRYAB (crystallin alpha B)
- PDZK1IP1 (PDZK1 interacting protein 1)
- TRIM58 (tripartite motif containing 58)
- ALAS2 (5'-aminolevulinate synthase 2)
- TNNI1 (troponin I1, slow skeletal type)
- SNCA (synuclein alpha)
- TPM2 (tropomyosin 2)
- TESC (tescalcin)
- FTL (ferritin light chain)
- FABP4 (fatty acid binding protein 4)
- CHCHD10 (coiled-coil-helix-coiled-coil-helix domain containing 10)
- GPX3 (glutathione peroxidase 3)
- TAGLN (transgelin)
- NME4 (NME/NM23 nucleoside diphosphate kinase 4)
- PRDX2 (peroxiredoxin 2)
- MGP (matrix Gla protein)
- CD36 (CD36 molecule (CD36 blood group))
- NOVA1 (NOVA alternative splicing regulator 1)
- GSN (gelsolin)
- COX7B (cytochrome c oxidase subunit 7B)
- STRADB (STE20 related adaptor beta)
- SELE (selectin E)
- KLF1 (KLF transcription factor 1)
- SLC4A1 (solute carrier family 4 member 1 (Diego blood group))
- SLC2A1 (solute carrier family 2 member 1)
- APOD (apolipoprotein D)
- OSBP2 (oxysterol binding protein 2)
- SLC25A37 (solute carrier family 25 member 37)
- HBQ1 (hemoglobin subunit theta 1)
- ANXA1 (annexin A1)
- NUDT4 (nudix hydrolase 4)
- RBM38 (RNA binding motif protein 38)
- SLC14A1 (solute carrier family 14 member 1 (Kidd blood group))
- NDUFB1 (NADH:ubiquinone oxidoreductase subunit B1)
- CA1 (carbonic anhydrase 1)
- DCN (decorin)
- SMIM1 (small integral membrane protein 1 (Vel blood group))
- MICAL2 (microtubule associated monooxygenase, calponin and LIM domain containing 2)
- RGS5 (regulator of G protein signaling 5)
- NFE2 (nuclear factor, erythroid 2)
- LAMTOR5 (late endosomal/lysosomal adaptor, MAPK and MTOR activator 5)
- ADIRF (adipogenesis regulatory factor)
- COX6B1 (cytochrome c oxidase subunit 6B1)
- MYL2 (myosin light chain 2)
- CTSB (cathepsin B)
- SLC38A5 (solute carrier family 38 member 5)
- PLAC9 (placenta associated 9)
- BCL2L13 (BCL2 like 13)
- LDHA (lactate dehydrogenase A)
- SLC25A3 (solute carrier family 25 member 3)
- GMPR (guanosine monophosphate reductase)
- COX7C (cytochrome c oxidase subunit 7C)
- AHSP (alpha hemoglobin stabilizing protein)
- NPL (N-acetylneuraminate pyruvate lyase)
- COX5B (cytochrome c oxidase subunit 5B)
- TMEM14C (transmembrane protein 14C)
- TIMP1 (TIMP metallopeptidase inhibitor 1)
- SELENBP1 (selenium binding protein 1)
- DSTN (destrin, actin depolymerizing factor)
- GLRX5 (glutaredoxin 5)
- UQCRQ (ubiquinol-cytochrome c reductase complex III subunit VII)
- CCT2 (chaperonin containing TCP1 subunit 2)
- RBX1 (ring-box 1)
- HSPA1A (heat shock protein family A (Hsp70) member 1A)
- GYPB (glycophorin B (MNS blood group))
- MYL6 (myosin light chain 6)
- PGK1 (phosphoglycerate kinase 1)
- CTSL (cathepsin L)
- ART4 (ADP-ribosyltransferase 4 (inactive) (Dombrock blood group))
- TNNT3 (troponin T3, fast skeletal type)
- NUPR1 (nuclear protein 1, transcriptional regulator)
- DYNLL1 (dynein light chain LC8-type 1)
- MDH2 (malate dehydrogenase 2)
- COX6C (cytochrome c oxidase subunit 6C)
- NFIX (nuclear factor I X)
- TSC22D1 (TSC22 domain family member 1)
- EEF1E1 (eukaryotic translation elongation factor 1 epsilon 1)
- UQCR11 (ubiquinol-cytochrome c reductase, complex III subunit XI)
- CHPT1 (choline phosphotransferase 1)
- NDUFA11 (NADH:ubiquinone oxidoreductase subunit A11)
- BANF1 (barrier to autointegration nuclear assembly factor 1)
- SPARC (secreted protein acidic and cysteine rich)
- PRDX1 (peroxiredoxin 1)
- DNASE2 (deoxyribonuclease 2, lysosomal)
- TIMP3 (TIMP metallopeptidase inhibitor 3)
- MT2A (metallothionein 2A)
- KLC3 (kinesin light chain 3)
- IFI27 (interferon alpha inducible protein 27)
- HSPA1B (heat shock protein family A (Hsp70) member 1B)
- FTH1 (ferritin heavy chain 1)
- SRP14 (signal recognition particle 14)
- RBMS3 (RNA binding motif single stranded interacting protein 3)
- SLC25A39 (solute carrier family 25 member 39)
- NFIA (nuclear factor I A)
- MEDAG (mesenteric estrogen dependent adipogenesis)
- GPX1 (glutathione peroxidase 1)
